Organism: Xenopus laevis
Source: Alliance of Genome Resources disease annotations
Evidence codes: IEA electronic annotation

Associated genes (2):
- mid1.S (midline 1 S homeolog): implicated via orthology, IEA based on MID1 (Hsa)
- mid1.L (midline 1 L homeolog): implicated via orthology, IEA based on MID1 (Hsa)

Disease: Opitz GBBB syndrome
A syndrome that is a congenital midline malformation syndrome that is characterized by hypertelorism, hypospadias, cleft lip/palate, laryngotracheoesophageal abnormalities, imperforate anus, developmental delay, and cardiac defects and that has material basis in mutation in the MID1 gene on chromosome Xp22.
Identifier: DOID:0080697
Synonyms: BBBG1; GBBB1; GBBB syndrome; hypertelorism-hypospadias sydrome; hypertelorism with esophageal abnormalities and hypospadias; hypertelorism with esophageal abnormality and hypospadias
Parent terms: is a X-linked recessive disease; is a hypospadias; is a cleft palate; is a Hypertelorism; is a Telecanthus
